Organism: Homo sapiens
Source: miEAA, GO Annotations indirect mature

microRNAs (13):
hsa-miR-130b-5p, hsa-miR-31-5p, hsa-miR-320a-3p, hsa-miR-3926, hsa-miR-4665-3p, hsa-miR-4753-3p, hsa-miR-4768-5p, hsa-miR-6715a-3p, hsa-miR-6715b-3p, hsa-miR-6809-3p, hsa-miR-6833-3p, hsa-miR-6873-3p, hsa-miR-7110-3p

microRNA set: negative regulation of neuron projection arborization (GO:0150013)
